Organism: Homo sapiens
Source: Enrichr library PFOCR Pathways 2023
Set type: genes read from a pathway figure of a published paper
Resource: https://pfocr.wikipathways.org/

Genes (15):
- ATM (ATM serine/threonine kinase)
- BCR (BCR activator of RhoGEF and GTPase)
- BTK (Bruton tyrosine kinase)
- CD40 (CD40 molecule)
- CDK4 (cyclin dependent kinase 4)
- CDK6 (cyclin dependent kinase 6)
- LYN (LYN proto-oncogene, Src family tyrosine kinase)
- MCL1 (MCL1 apoptosis regulator, BCL2 family member)
- MDM2 (MDM2 proto-oncogene)
- MDM4 (MDM4 regulator of p53)
- MTOR (mechanistic target of rapamycin kinase)
- RELB (RELB proto-oncogene, NF-kB subunit)
- SYK (spleen associated tyrosine kinase)
- TRAF2 (TNF receptor associated factor 2)
- TRAF3 (TNF receptor associated factor 3)

Gene set: PMC4144918 F1
Study: PMC4144918
